Curated Gene Ontology annotations of one organism
Evidence codes: ISS sequence or structural similarity

Golgi apparatus (cellular component, GO:0005794)
- W0C6H9 (G-protein coupled receptors family 1 profile domain-containing protein): colocalizes with, ISS (part of retinal cone cell)

cell body (cellular component, GO:0044297)
- W0C6H9: located in, ISS (part of retinal cell)

photoreceptor inner segment membrane (cellular component, GO:0060342)
- W0C6H9: located in, ISS (part of retinal cone cell)

photoreceptor outer segment (cellular component, GO:0001750)
- W0C6H9: located in, ISS (part of retinal cone cell)

vesicle (cellular component, GO:0031982)
- W0C6H9: located in, ISS (part of retinal cone cell)

absorption of UV light (biological process, GO:0016039)
- W0C6H9: involved in, ISS

absorption of visible light (biological process, GO:0016038)
- W0C6H9: involved in, ISS
- E2FHW2 (G-protein coupled receptors family 1 profile domain-containing protein): involved in, ISS
- W0C950 (Rhodopsin): involved in, ISS

light absorption (biological process, GO:0016037)
- W0C6H9: involved in, ISS
- W0C950: involved in, ISS

protein homotrimerization (biological process, GO:0070207)
- W0C6H9: involved in, ISS

chloride ion binding (molecular function, GO:0031404)
- W0C6H9: enables, ISS

protein homodimerization activity (molecular function, GO:0042803)
- W0C6H9: enables, ISS

Organism: Platycercus elegans
